Gene group: Ctd family protein serine/threonine phosphatases (CTD)
Species: Drosophila melanogaster
Database: FlyBase gene groups
Identifier: FBgg0001621
Parent terms: subgroup of Had family protein phosphatases (HAD-PP); subgroup of Protein serine/threonine phosphatases (STP)

Members (9):
Dd, ttm2, ttm50, CG12078, hzg, CG8584, Fcp1, ttm3, Ublcp1
